Organism: Homo sapiens
Source: Harmonizome dataset Pathway Commons Protein-Protein Interactions
Set type: interacting protein
Association: protein-protein associations from low-throughput or high-throughput protein-protein interaction data
Measurement: association by data aggregation

Genes (8):
- C1QB (complement C1q B chain)
- CASP10 (caspase 10)
- CASP8 (caspase 8)
- CEBPE (CCAAT enhancer binding protein epsilon)
- EDA (ectodysplasin A)
- FADD (Fas associated via death domain)
- TRAF3 (TNF receptor associated factor 3)
- TRAF6 (TNF receptor associated factor 6)

Set: EDA2R
ectodysplasin A2 receptor. EDA-A1 and EDA-A2 are two isoforms of ectodysplasin that are encoded by the anhidrotic ectodermal dysplasia (EDA) gene. Mutations in EDA give rise to a clinical syndrome characterized by loss of hair, sweat glands, and teeth. The protein encoded by this gene specifically binds to EDA-A2 isoform. This protein is a type III transmembrane protein of the TNFR (tumor necrosis factor receptor) superfamily, and contains 3 cysteine-rich repeats and a single transmembrane domain but lacks an N-terminal signal peptide. Alternatively spliced transcript variants have been found for this gene.[provided by RefSeq, May 2011] (NCBI Entrez Gene Database, 60401)
Link: http://www.ncbi.nlm.nih.gov/gene/60401
